# forebrain regionalization

Organism: Bos taurus
Source: Gene Ontology annotations
Aspect: biological process
Evidence codes: IEA electronic annotation

The regionalization process resulting in the creation of areas within the forebrain that will direct the behavior of cell migration in differentiation as the forebrain develops.

Genes annotated directly (2):
- WNT2B (Wnt family member 2B): involved in, IEA
- WNT7B (Wnt family member 7B): involved in, IEA

Further genes annotated to more specific terms (1):
SIX3

Identifier: GO:0021871
Parent terms: is a regionalization; part of forebrain development
Child terms with annotated genes: forebrain dorsal/ventral pattern formation (1); telencephalon regionalization (1)
